Curated Gene Ontology annotations of one organism
Evidence codes: ISS sequence or structural similarity

plasma membrane (cellular component, GO:0005886)
- MSP2 (Merozoite surface protein 2): located in, ISS

Organism: Plasmodium falciparum Nig32/Nigeria
